Organism: Homo sapiens
Source: Rat Genome Database disease ontology annotations
Evidence codes: IAGP association of genotype and phenotype; IMP mutant phenotype; ISO sequence orthology

Genes annotated directly (4):
- ACVR2B (activin A receptor type 2B): treatment, IMP PMID:30765322
- ERCC2 (ERCC excision repair 2, TFIIH core complex helicase subunit): IAGP PMID:24284041
- CAPN2 (calpain 2): treatment, ISO PMID:25634181
- ABCB1 (ATP binding cassette subfamily B member 1): susceptibility, IAGP PMID:16330681

Disease: Anthracycline-induced Cardiotoxicity
Cardiomyopathy in cancer patients caused by the use of the drug anthracyline.
Identifier: DOID:9007659
Synonyms: anthracycline-induced cardiomyopathy
Parent terms: is a Cardiotoxicity
